# cyclic-GMP-AMP transmembrane transporter activity

Organism: Bos taurus
Source: Gene Ontology annotations
Aspect: molecular function
Evidence codes: IEA electronic annotation

Enables the transfer of cyclic-GMP-AMP from one side of a membrane to the other.

Genes annotated directly (2):
- SLC19A1 (solute carrier family 19 member 1): enables, IEA
- SLC46A2 (solute carrier family 46 member 2): enables, IEA

Identifier: GO:0140360
Parent terms: is a adenine nucleotide transmembrane transporter activity; is a guanine nucleotide transmembrane transporter activity; is a purine ribonucleotide transmembrane transporter activity
